# dendritic spine neck (GO:0044326)

Organism: Rattus norvegicus
Source: miEAA, GO Annotations indirect mature

microRNAs (1):
rno-miR-181a-5p
